# Imatinib mesylate

Organism: Homo sapiens
Source: DSigDB
Evidence: approved drug, ChEMBL activity

Targets (2):
- IDH1 (isocitrate dehydrogenase (NADP(+)) 1): Potency 20596.2 nM
- RAD52 (RAD52 DNA repair protein): AC50 18970.0 nM
